# PYCR2-related microcephaly-progressive leukoencephalopathy

Organism: Homo sapiens
Source: Orphanet rare diseases and associated genes

PYCR2-related microcephaly-progressive leukoencephalopathy is a rare, genetic, syndromic intellectual disability disorder characterized by progressive postnatal microcephaly, cerebral hypomyelination and severe psychomotor developmental delayed with absent speech, as well as axial hypotonia, appendicular hypertonia with hyperextensibility of the wrists and ankles, hyperreflexia, severe muscle wasting and failure to thrive. Associated craniofacial dysmorphism includes triangular facies with bitemporal narrowing, down- or upslanting palpebral fissures, malar hypoplasia, large malformed ears with overfolded helices, upturned bulbous nose, long smooth philtrum and thin vermilion borders.

Associated genes (1):
- PYCR2 (pyrroline-5-carboxylate reductase 2): disease-causing germline mutation(s) (loss of function), PMID:25865492 PMID:27130255

Identifier: ORPHA:481152
Parent terms: is a Syndrome with microcephaly as a major feature; is a Multiple congenital anomalies/dysmorphic syndrome-intellectual disability; is a Genetic multiple congenital anomalies/dysmorphic syndrome-intellectual disability
